# esophagitis

Organism: Danio rerio
Source: Alliance of Genome Resources disease annotations
Evidence codes: IEA electronic annotation

INFLAMMATION, acute or chronic, of the ESOPHAGUS caused by BACTERIA, chemicals, or TRAUMA.

Associated genes (7):
- il4r.1 (interleukin 4 receptor, tandem duplicate 1): implicated via orthology, IEA based on IL4R (Hsa)
- ptgs2b (prostaglandin-endoperoxide synthase 2b): implicated via orthology, IEA based on PTGS2 (Hsa)
- tnfb (tumor necrosis factor b (TNF superfamily, member 2)): implicated via orthology, IEA based on TNF (Hsa)
- slc7a5 (solute carrier family 7 member 5): marker via orthology, IEA based on SLC7A5 (Hsa)
- bmp4 (bone morphogenetic protein 4): marker via orthology, IEA based on BMP4 (Hsa)
- tnfa (tumor necrosis factor a (TNF superfamily, member 2)): implicated via orthology, IEA based on TNF (Hsa)
- ptgs2a (prostaglandin-endoperoxide synthase 2a): implicated via orthology, IEA based on PTGS2 (Hsa)

Further genes annotated to more specific terms (34):
- ankrd27 (ankyrin repeat domain 27 (VPS9 domain))
- ccl35.1 (chemokine (C-C motif) ligand 35, duplicate 1)
- ccl35.2 (chemokine (C-C motif) ligand 35, duplicate 2)
- cd40lg (CD40 ligand)
- cldn28 (claudin 28)
- cldn30 (claudin 30)
- cldn3c (claudin 3c)
- cldn3d (claudin 3d)
- cldna (claudin a)
- cldnb (claudin b)
- cldnd (claudin d)
- cldne (claudin e)
- cldng (claudin g)
- cyp2y3 (cytochrome P450, family 2, subfamily Y, polypeptide 3)
- egfra (epidermal growth factor receptor a (erythroblastic leukemia viral (v-erb-b) oncogene homolog, avian))
- f11r.1 (F11 receptor, tandem duplicate 1)
- f11r.2 (F11 receptor, tandem duplicate 2)
- pecam1a (platelet and endothelial cell adhesion molecule 1a)
- pecam1b (platelet and endothelial cell adhesion molecule 1b)
- psmb9a (proteasome 20S subunit beta 9a)
- ptges (prostaglandin E synthase)
- rnasel2 (ribonuclease like 2)
- rnasel3 (ribonuclease like 3)
- si:ch211-202f3.3 (si:ch211-202f3.3)
- si:ch211-202f3.4 (si:ch211-202f3.4)
- si:zfos-411a11.2 (si:zfos-411a11.2)
- tgfb1a (transforming growth factor, beta 1a)
- tgfb1b (transforming growth factor, beta 1b)
- tjp1a (tight junction protein 1a)
- tjp1b (tight junction protein 1b)
- vdra (vitamin D receptor a)
- vdrb (vitamin D receptor b)
- zgc:136872 (zgc:136872)
- zgc:162184 (zgc:162184)

Identifier: DOID:11963
Synonyms: acute esophagitis
Parent terms: is a esophageal disease
Child terms with annotated genes: eosinophilic esophagitis (14); peptic esophagitis (22)
